Organism: Danio rerio
Source: FishEnrichr library GO Biological Process 2018
Set type: genes annotated to a Gene Ontology biological process

Genes (26):
atr atp6ap1b rab23 gpr22a tbxta lft1 acvr1l wtip dld ikzf5 rbpjb noto furina dharma septin6 ndr1 fgfr2 bcl9l arrb1 rargb rbpja dand5 lamb1a nphp4 spaw
tal1

Gene list: lateral mesoderm development (GO:0048368)
